negative regulation of cardiac muscle adaptation
Rattus norvegicus, Gene Ontology annotations

Any process that decreases the rate, extent or frequency of the process in which cardiac muscle adapts, with consequent modifications to structural and/or functional phenotypes, in response to a stimulus. Stimuli include contractile activity, loading conditions, substrate supply, and environmental factors.

Identifier: GO:0010616
Parent terms: is a regulation of cardiac muscle adaptation; is a negative regulation of muscle adaptation
Regulates: negatively regulates cardiac muscle adaptation
Child terms with annotated genes: negative regulation of cardiac muscle hypertrophy in response to stress (7)
Aspect: biological process
Evidence codes: IMP mutant phenotype

Genes annotated directly (1):
- Oga (O-GlcNAcase): involved in, IMP PMID:17573462

Further genes annotated to more specific terms (7):
Pparg, Lmna, Mlip, Atp2b4, Smad3, Foxo1, Errfi1
